microRNA set: DMTN
Species: Homo sapiens
Database: miEAA, miRTarBase mature

microRNAs (18):
hsa-miR-1-3p, hsa-miR-1249-5p, hsa-miR-149-5p, hsa-miR-1914-3p, hsa-miR-23b-3p, hsa-miR-3127-5p, hsa-miR-3616-5p, hsa-miR-3918, hsa-miR-4795-5p, hsa-miR-484, hsa-miR-5194, hsa-miR-573, hsa-miR-6515-5p, hsa-miR-6738-5p, hsa-miR-6782-5p, hsa-miR-6797-5p, hsa-miR-7847-3p, hsa-miR-93-3p
